Organism: Homo sapiens
Source: ChEA3 tissue library, ovary
Content: genes co-expressed with the factor in samples of this tissue

Co-expressed genes (300):
TPM3P7, DRC7, AC005086.2, RP5-849H19.2, SLC19A4P, RP5-961K14.2, INO80C, RP5-994D16.11, NMNAT1, ZNF793, YPEL2, GSTT4, ACRBP, RP11-6B6.3, HSPE1P27, STAG3L5P, OR4A11P, MGAT4EP, OR7D2, RP11-609L23.2, RPLP2P1, RP11-419M24.1, HNRNPA3P1, RP11-262M14.2, AC002075.4,
RP11-179A10.2, SFR1P1, RP11-339B9.1, AC108059.4, RP11-158D2.1, CTA-326K9.1, SETP7, DNAJC19P8, RP11-679I18.4, RPL12P21, RPL23AP80, AC007064.22, RP11-336N8.2, TAF9BP2, FDPSP4, UBE2L4, RPL29P12, RP11-252I14.1, RPS7P12, CICP2, RP11-646E18.3, KRT8P3, MIX23P5, SETP1, VN2R3P,
RP1-308E4.1, RP11-417N10.5, RP11-393I2.2, RPS27P29, UNC93B6, SAP18P2, SLC4A9, AC002310.10, EBAG9P1, CDCA4P1, RP11-255B23.1, RAD1P1, RP11-341D18.5, HNRNPDLP2, SLC24A4, RP11-123N4.4, TBX5, RP11-12A20.4, OR2V1, SERPINB13, AC093106.6, AC009065.1, KRTAP5-4, TRBV5-6, RP11-87O11.1,
IRGQ, OR4N1P, CD8B2, PMS2P5, KIR3DX1, RP11-34P13.16, RP11-566K19.9, RP11-305B6.1, LETM1P2, TTC7B, RP11-430C1.2, OGFOD1P1, RPL6P27, GDF6, CBX5P1, CTD-2535L24.2, GPR141, PNRC2P1, SLAMF9, PCDHB9, OR5P4P, NIPA2P1, RPS27P23, RPS9P1, SAG,
XKR3, RALGPS2, USP17L19, UCN2, ZAR1L, RP11-397J20.1, RP11-30L15.4, CRIPTO, RP11-534L20.4, RP11-173G21.1, N4BP2L2, RAB6C, SLC39A12, PTGES3P3, CTRL, GRAMD4P3, DRC4, TCEANC2, KRT17P3, SUPT3H, RP11-313I2.5, RP13-177J6.4, ZNF439, TREX2, HSFY2,
INPP5B, ARHGAP22, CDH7, TATDN2P1, SLAMF7, RP11-193H5.8, C3orf62, RP11-491H9.3, ZNF215, DIAPH2, SLC26A8, CLNS1AP1, PDP2, TRIM52, RNF212B, DUOXA1, CTD-2122P11.1, UBE2MP1, TIPE1, KLHDC1, ARHGEF19, MORN3, RPL7P10, RGS6, ZSCAN5DP,
PRR3, CTD-2318O12.1, NPB, RILPL2, AC000095.9, RP1-140K8.2, ZSCAN2, MARCHF2, KIF2B, CA6, PDCL3P5, SVOP, C1orf74, ARHGAP9, IGKV3-7, RP11-9L18.2, DDX25, AC015688.3, C1orf35, DNAJB12, RP1-296G17.3, RP11-97C18.1, RP11-760D2.7, MTATP8P2, FTO,
USP17L12, COLEC10, LILRA1, RP11-674I16.2, GTF2IRD2, ATOH7, EFCC1, TLR8, CATIP, WASH6P, RP1L1, GPALPP1, L1TD1, MORC4, CACNA1A, RP11-252A24.2, MYO15A, KCNE4, IL12RB1, AC016712.1, FAM43B, C10orf105, LRRC57, LRRC49, GIMAP5,
FEM1A, RPL14P3, CDKL1, RP11-296E7.1, TSPAN10, AC067945.3, CTD-3092A11.1, EXD1, NOXRED1, SBK1, KIF5A, TBC1D27P, THAP9, PCDHGA1, EXOC5P1, ARHGAP35, TMEM212, CTC-539A10.7, ZBTB8A, GSG1, HEPACAM, CTD-2049O17.1, RP11-44F14.1, USP49, HSPA8P7,
RP11-69H7.2, BCL2L14, ZDHHC22, GUSBP1, INMT, SSUH2, RP11-20I20.1, ATP9B, FAM228B, MTND4P30, GPC2, RP11-382D8.5, RBMXP4, PNLIPRP1, GIMAP7, RP11-307A17.2, ZC3H11D, RPS20P22, NOP56P3, ZNF257, RP11-153M7.3, C4orf36, TENM4, ZNF556, ZNF239,
LDHAL6CP, GTF2IP11, TAS2R20, ABCC9, ZNF891, RP11-788M5.3, FLT3LG, TSLIG3C, FRA10AC1, PABPC1P1, KARS1P3, GLIPR1L2, KPNA7, POU5F2, SMN2, CLN3, CARD6, ELMO1, DNASE1, C1orf216, PMCHL1, ZNF554, FAR2P4, CEACAM22P, NUFIP1P1,
ILF2P1, MORN4, OLFML3, CCDC157, CHST12, WHAMMP3, BDH1, KCNJ3, AC110926.4, ADAMTS17, NIFKP4, NDUFV3, MARK2, NMUR1, NTRK3, ADGRB1, PTP4A3, ERVFRD-3, ABHD1, ADAM29, RP11-473O4.1, GGT5, ST8SIA5, ZNF670-ZNF695, GSG1L

Transcription factor: ZNF843 (zinc finger protein 843)
